Organism: Candida tropicalis MYA-3404
Source: Gene Ontology annotations
Aspect: molecular function
Evidence codes: IEA electronic annotation

Genes annotated directly (1):
- CTRG_00379: enables, IEA

Further genes annotated to more specific terms (8):
CTRG_02976, CTRG_02977, CTRG_03756, DOT1, HMT1, RMT2, SET1, SET2

GO term: protein methyltransferase activity
Catalysis of the transfer of a methyl group (CH3-) to a protein.
Identifier: GO:0008276
Synonyms: protein methylase activity
Parent terms: is a methyltransferase activity; is a catalytic activity, acting on a protein
Child terms with annotated genes: methylated-DNA-[protein]-cysteine S-methyltransferase activity (1); protein-arginine N-methyltransferase activity (2); protein-lysine N-methyltransferase activity (3); histone methyltransferase activity (3); protein carboxyl O-methyltransferase activity (2)
